Transcription factor: HMG20B (high mobility group 20B)
Species: Homo sapiens
Database: DoRothEA, low-confidence levels D and E
Confidence scale: A (highest, curated) to E (lowest, predicted from motifs or co-expression)

Confidence E, positive mode of regulation (821):
HRAS, BTBD6, CUEDC2, GNPTG, MZT2B, RABEP2, ZNHIT1, ZMYM3, NAA10, PPDPF, PTOV1, TAF1C, DGKZ, GUSB, PIGQ, PAK4, TESK1, LZTS2, DOK1, ZMYND10, CACNB1, MBOAT7, WDR24, GNAI2, PIP5K1C,
RRAS, RPL39L, DYNC2I2, SAMD1, STK16, TBXA2R, EME2, CRIP2, TRIOBP, RNF215, ORAI1, RPUSD1, ANAPC2, NMRAL1, ZFAND2B, GTPBP3, VPS51, ACBD6, MRPL55, WDR13, LRWD1, TIMM17B, RPS6KA4, DGAT1, C16orf86,
NICOL1, PRRT1, SCRN2, FAAP100, PSMG3, PGAP6, RHPN1, CCDC157, PPP1R13L, HIGD2A, TAF10, SLC35B2, NUDT1, SCAF1, SIRT6, RHBDL1, NOL3, MOSPD3, FAM174C, CCHCR1, WDR83, SURF2, NFATC4, RAB24, MMS19,
PPP2R5B, AP1S1, ZNF688, E4F1, PHPT1, MED24, YME1L1, COQ8B, SLC38A10, KXD1, ATG4B, TUBGCP2, TNK2, SHKBP1, CCDC22, MIF4GD, TPRA1, TUBGCP6, IL17RC, ZNF205, NDUFB11, IFT140, RNH1, NABP2, MEN1,
SNORC, PTMS, PGLS, DCTN2, TLE5, UXT, AIP, RHOT2, ECI1, UCN, ELOB, NAGK, BAX, ACTR1B, TMEM175, EMC10, NOSIP, MPG, CIC, BRF1, ZNF771, ALDH16A1, ABHD12, SNAPC2, WDR54,
REEP4, PTPN23, AP4M1, CCM2, INPP5E, SCAND1, ARHGAP45, RANGRF, ZNF865, DVL1, RALY, DENND6B, SIGIRR, SHROOM1, TTYH3, CACFD1, FCHSD1, METRN, PTDSS2, IMPDH1, SGSM3, UBE2M, CTDSP1, GUK1, GIT1,
LMNTD2, ZNF598, CAMTA2, LAMB2, DEF8, CROCC, FAM193B, IRF4, ZDHHC8, MFSD12, SGSM2, SDHAF1, CHCHD6, RABAC1, C1orf159, NAA60, DCAF15, KATNB1, NBL1, SLC39A13, NDUFV1, SSNA1, SGTA, LOXL1, XRCC1,
WHR1, CNTROB, PANK4, GPX1, OTUB1, MANBAL, RNF220, ABCA2, CEBPZ, ARHGAP4, PCGF2, ZNF524, P3H1, MXD4, DDX49, DVL2, CLCN7, FBXL8, MARCHF9, FBXL19, CDC42EP5, DUT, DEAF1, TMEM102, KRTCAP2,
PPP1R35, TMC6, FBXL15, INTS15, CFAP410, EEFSEC, MAZ, RELL2, PSD, CAPS, RPL13, SLC39A3, PRPF31, P2RX4, EVI5L, GDI1, CCDC137, CCDC106, GRK2, RNASEH2C, NRSN2, DPCD, HOMER3, KCTD17, SLC25A1,
FAM53B, ATOX1, GPR108, POLN, VPS28, MYG1, PRR14, TMEM160, MAP3K10, TSC22D4, YJU2B, BTBD2, TGFB1I1, NELFA, HDAC10, DNAJC4, FLYWCH1, MBD3, ZMIZ2, TP53I13, DDA1, GPS1, PAOX, DTYMK, EHMT2,
ATP5IF1, XAB2, JOSD2, POLR2G, PRKRIP1, MAST3, CABIN1, PPP1R16A, EVA1B, MAGED2, ZSWIM7, RECQL4, ARHGAP33, PEX11G, CARHSP1, MRPL43, FNBP1, SLC22A17, SLC75A1, SMIM29, CHMP1A, PCBP4, NME4, TMEM115, UCN2,
CCDC102A, TMEM259, TSLIG3C, KLHL17, P4HTM, RXRB, USP20, GRINA, STK11, AGRN, PUSL1, TCIRG1, POMT1, ERBB2, PLEKHA4, RBCK1, CCDC107, AJM1, SERF2, TMEM219, HYAL1, UBXN11, RNF126, PSRC1, GPSM1,
GIPC1, NT5C3B, CAPN1, ZBTB17, CCDC124, BRCA2, S100A13, FAM3A, EBF4, GPR137, CAPN10, MAP2K7, STK11IP, TRIR, PPFIA3, HCFC1R1, OAZ1, SOD3, POLRMT, FAM229A, POFUT2, ARFGAP1, ZBTB45, SDR39U1, ROGDI,
MED16, NDUFS8, CLN3, CNP, CCDC88B, GPAA1, NPEPL1, TMEM198, TFAM, TRIM3, FBXL6, IDH3B, LRPPRC, TRADD, MLLT1, SSH3, LIN7B, MZT2A, ARRDC1, LRP3, ACTMAP, SDF4, IDH3G, CSNK1G2, STK25,
FHOD1, MXD3, THOP1, TSPO, LTBP3, MMP23B, POLR2E, CCDC28B, ENDOV, PPP1R37, CTBP1, METTL26, TCEA2, PNPLA6, GRHPR, NUDT14, VAMP5, TGFB1, MRGBP, NRM, PEPD, CRAT, CYB5R2, BHLHE40, NPDC1,
NUDT22, PPP2R3B, TNFRSF14, BRAT1, RAB40C, CACNB3, C8orf82, MAP1LC3A, SCRIB, DRAP1, RPUSD3, SH3BP5L, MCRIP1, ASPSCR1, MED25, ZNF775, THAP4, BMP1, CORO7, SMG9, BBLN, SLC26A6, PICK1, PIN1, SPPL2B,
BRSK1, PROB1, RTKN, GPX4, CHTF18, ARSA, CORO1B, SORBS3, PNKD, ISOC2, ZFTRAF1, ZNF467, ZNF768, TCF3, DCTN3, COL6A2, MRPL28, AP2A1, BAIAP2L2, COQ4, CRELD2, PLXNA3, SPSB3, SMPD4, ERCC1,
POLD1, BLOC1S1, SLC12A9, MRPL41, WDR83OS, LIME1, TRIM8, UBXN6, PACS2, TRAPPC6A, MEX3D, HYAL3, TAB1, MICALL2, PSTPIP1, ADCK1, CUTA, ADAMTS7, LRRC75B, MCRIP2, PIDD1, SCX, RTL8A, UNC93B1, TMED3,
DAPK3, NOXA1, TRMT2A, B3GAT3, DPP7, NFKBIL1, ULK3, ARL2, TMUB1, TAOK2, YDJC, NRBP2, SLC49A3, RNPEPL1, NDUFA13, BAD, HSD11B1L, SLC33A2, AKT1S1, EML3, DPM3, ABCA7, OTUD5, SCNN1D, RABGGTA,
POLD4, PNKP, MIIP, UBAC1, GFER, CACTIN, SPHK2, RFXANK, CUEDC1, RAB11B, NT5C, TYK2, H2AX, FBXL9P, CDK2AP2, HAGHL, SOX12, TGFBR3L, ENKD1, PKN3, IDUA, C1orf56, CHPF, BCL2L12, TNIP2,
INPPL1, RPS6KB2, UNC119, ANKRD13D, ADAMTS10, ZNF580, RAD9A, LRRC14, SH3GLB2, KMT5C, VPS16, MED15, PLEKHF1, TRIP6, TOR2A, MROH1, GAS6, ZC3H3, ANO8, ARHGEF1, SLC25A39, QPCTL, NAT14, GZMM, SH3GL1,
IRF3, INF2, RNF166, MMP17, SF3A2, PCSK1N, CD276, PLOD3, RUSC1, APBA3, MRPS26, TFPT, PCYT2, NEIL1, TRABD, DGCR6L, CCS, USF2, GSDMD, PFKL, DDAH2, ARF5, ZNF358, C20orf96, LSM7,
UQCC2, WIZ, TSEN54, PHLDA3, CSNK2B, HES6, STARD3, ISYNA1, SLC4A2, EIF3G, RAB13, PPP6R2, TSR3, MIGA2, GIPC3, YIF1B, MCRS1, SCNM1, SSBP4, RTL8C, IQSEC2, C15orf40, IFI27L2, TMEM161A, SNRNP25,
MAD1L1, LMF1, KIFC2, BCL7C, EPN1, CCDC61, ELP5, TUBG2, FASTK, SELENOH, OXLD1, C1orf122, DOCK6, UBE2J2, SFI1, GGA1, ZDHHC1, MINK1, C6orf136, SLC2A8, GAK, LAMTOR4, OSBPL5, CTXN1, MYL5,
TSEN34, UCKL1, TECPR1, DGKQ, FZR1, STK32C, PRRT3, CYTH2, BRICD5, MOB2, NDUFA11, IFT43, RHOC, CSTPP1, COMMD7, ACD, TAFAZZIN, LRRC27, FBXO44, CCDC92, TMUB2, P3H4, TCF7L1, H2AJ, CCDC85B,
REPIN1, OGFR, ASIC3, RANBP3, PODXL2, CXXC1, C1orf35, CRACR2B, RAC3, ZNF219, SLC25A29, CARD19, TBC1D10A, SPATA20, MARCHF2, FAAP20, ZNF428, ZNF511, COMMD4, LRRC45, EGLN2, NDUFB7, PDCD6IP, PLD3, HAUS5,
STX10, PKD1, CENPT, MCOLN1, ZNF628, RPS19BP1, RGS12, SAP30BP, KMT5A, PKN1, NAA38, SPATC1L, DXO, SLC27A1, MAP4K2, CD99, SLC35H1, ABHD17A, UBL5, TMEM134, FAM234A, DMPK, AKR7A3, PARP10, TFEB,
RFNG, SYDE1, SLC2A4RG, CIB1, FAM50A, DDX41, LLGL1, SLC35D2, ATP5F1D, LMF2, KCTD13, TBC1D22A, QTRT1, CEP131, STX4, IFT27, UCK1, RHBDF1, LIMD2, NELFB, TCF25, MAPK8IP3, LZTR1, ROMO1, AP2M1,
TEDC1, PAXX, MAP2K2, SLC52A2, HSF1, BORCS6, PEX39, TIMM29, ANKS3, SYCE1L, MTA1, RHBDD3, ADCK5, AGBL5, NME3, PIH1D1, KRABD3, MIB2, MRPS6, ZNF414, PSENEN, NUBP2, NPRL2, ANKRD54, MICOS13,
ABHD8, ATP13A1, LSM4, TMEM9, RBM42, ACAP3, FBRSL1, FKBP2, TMEM94, PPP1R12C, HS1BP3, NAPRT, MYPOP, FCSK, NCAPH2, REX1BD, PEMT, FAM89B, THAP7, RPS15, TMEM205, CMTM3, SAT2, TRPT1, CIAO3,
SIPA1, TADA3, TARBP2, UBALD1, SPNS1, SPEF1, SPG7, PNPLA2, SWI5, RIPOR1, AP5Z1, ANTKMT, NDUFS7, CFAP119, NECAB3, VPS72, VPS9D1, ANAPC11, POLR2J, MUS81, NENF, ANKRD13B, GNA11, TRPM4, FBXW5,
MVB12A, AGAP3, CBX4, SUGP1, MICAL1, NCK2, TNRC18, RABL6, CC2D1A, ATG4D, FAAH, ADAT3, PCSK4, TBCB, ADAP1, PTPA, RING1, NT5C2, PLCB3, LRFN4, LRRC28, AURKAIP1, CNPY2, RAPSN, INO80B,
AGTRAP, GLI4, KIAA0930, NDOR1, HPS1, SFXN5, GNB1L, MYO9B, MAN1B1, FKBP8, GSTK1, ARVCF, NELFE, ADISSP, TXNRD2, MRPS34, SHARPIN, BABAM1, CDC34, ZNF787, VPS26B
